Organism: Arabidopsis thaliana
Source: Gene Ontology annotations
Aspect: cellular component
Evidence codes: IBA biological aspect of ancestor

Genes annotated directly: is active in, IBA (7):
HKL3, HKL1, HXK2, AT1G47845, HXK1, HXK3, ATHXK4

GO term: cytoplasmic side of mitochondrial outer membrane
The leaflet of the mitochondrial outer membrane that faces the cytoplasm, including any protein embedded in, attached to, or peripherally associated with it.
Identifier: GO:0032473
Synonyms: cytosolic side of mitochondrial outer membrane; external leaflet of mitochondrial outer membrane; external side of mitochondrial outer membrane
Parent terms: is a cytoplasmic side of membrane; part of mitochondrial outer membrane
